Organism: Homo sapiens
Source: Enrichr library Reactome 2022
Set type: genes taking part in a curated pathway
Resource: https://reactome.org/download-data

Genes (139):
- AATF (apoptosis antagonizing transcription factor)
- ABR (ABR activator of RhoGEF and GTPase)
- ADAM17 (ADAM metallopeptidase domain 17)
- AKAP13 (A-kinase anchoring protein 13)
- APH1A (aph-1A gamma-secretase subunit)
- APH1B (aph-1B gamma-secretase subunit)
- ARHGDIA (Rho GDP dissociation inhibitor alpha)
- ARHGEF1 (Rho guanine nucleotide exchange factor 1)
- ARHGEF10 (Rho guanine nucleotide exchange factor 10)
- ARHGEF10L (Rho guanine nucleotide exchange factor 10 like)
- ARHGEF11 (Rho guanine nucleotide exchange factor 11)
- ARHGEF12 (Rho guanine nucleotide exchange factor 12)
- ARHGEF15 (Rho guanine nucleotide exchange factor 15)
- ARHGEF16 (Rho guanine nucleotide exchange factor 16)
- ARHGEF17 (Rho guanine nucleotide exchange factor 17)
- ARHGEF18 (Rho/Rac guanine nucleotide exchange factor 18)
- ARHGEF19 (Rho guanine nucleotide exchange factor 19)
- ARHGEF2 (Rho/Rac guanine nucleotide exchange factor 2)
- ARHGEF26 (Rho guanine nucleotide exchange factor 26)
- ARHGEF3 (Rho guanine nucleotide exchange factor 3)
- ARHGEF33 (Rho guanine nucleotide exchange factor 33)
- ARHGEF35 (Rho guanine nucleotide exchange factor 35)
- ARHGEF37 (Rho guanine nucleotide exchange factor 37)
- ARHGEF38 (Rho guanine nucleotide exchange factor 38)
- ARHGEF39 (Rho guanine nucleotide exchange factor 39)
- ARHGEF4 (Rho guanine nucleotide exchange factor 4)
- ARHGEF40 (Rho guanine nucleotide exchange factor 40)
- ARHGEF5 (Rho guanine nucleotide exchange factor 5)
- ARHGEF6 (Rac/Cdc42 guanine nucleotide exchange factor 6)
- ARHGEF7 (Rho guanine nucleotide exchange factor 7)
- ARHGEF9 (Cdc42 guanine nucleotide exchange factor 9)
- BAD (BCL2 associated agonist of cell death)
- BAG4 (BAG cochaperone 4)
- BCL2L11 (BCL2 like 11)
- BEX3 (brain expressed X-linked 3)
- BIRC2 (baculoviral IAP repeat containing 2)
- BIRC3 (baculoviral IAP repeat containing 3)
- CASP10 (caspase 10)
- CASP2 (caspase 2)
- CASP3 (caspase 3)
- CASP8 (caspase 8)
- CFLAR (CASP8 and FADD like apoptosis regulator)
- CHUK (component of inhibitor of nuclear factor kappa B kinase complex)
- CLIP3 (CAP-Gly domain containing linker protein 3)
- CYLD (CYLD lysine 63 deubiquitinase)
- ECT2 (epithelial cell transforming 2)
- FADD (Fas associated via death domain)
- FASLG (Fas ligand)
- FASN (fatty acid synthase)
- FGD1 (FYVE, RhoGEF and PH domain containing 1)
- FGD4 (FYVE, RhoGEF and PH domain containing 4)
- GNA13 (G protein subunit alpha 13)
- HDAC1 (histone deacetylase 1)
- HDAC2 (histone deacetylase 2)
- HDAC3 (histone deacetylase 3)
- IKBKB (inhibitor of nuclear factor kappa B kinase subunit beta)
- IKBKG (inhibitor of nuclear factor kappa B kinase regulatory subunit gamma)
- IRAK1 (interleukin 1 receptor associated kinase 1)
- ITGB3BP (integrin subunit beta 3 binding protein)
- ITSN1 (intersectin 1)
- KALRN (kalirin RhoGEF kinase)
- LINGO1 (leucine rich repeat and Ig domain containing 1)
- MADD (MAP kinase activating death domain)
- MAG (myelin associated glycoprotein)
- MAGED1 (MAGE family member D1)
- MAP3K7 (mitogen-activated protein kinase kinase kinase 7)
- MAPK8 (mitogen-activated protein kinase 8)
- MCF2 (MCF.2 cell line derived transforming sequence)
- MCF2L (MCF.2 cell line derived transforming sequence like)
- MYD88 (MYD88 innate immune signal transduction adaptor)
- NCSTN (nicastrin)
- NFKB1 (nuclear factor kappa B subunit 1)
- NFKBIA (NFKB inhibitor alpha)
- NGEF (neuronal guanine nucleotide exchange factor)
- NGF (nerve growth factor)
- NGFR (nerve growth factor receptor)
- NSMAF (neutral sphingomyelinase activation associated factor)
- OBSCN (obscurin, cytoskeletal calmodulin and titin-interacting RhoGEF)
- OMG (oligodendrocyte myelin glycoprotein)
- OTUD7B (OTU deubiquitinase 7B)
- OTULIN (OTU deubiquitinase with linear linkage specificity)
- PLEKHG2 (pleckstrin homology and RhoGEF domain containing G2)
- PLEKHG5 (pleckstrin homology and RhoGEF domain containing G5)
- PRDM4 (PR/SET domain 4)
- PREX1 (phosphatidylinositol-3,4,5-trisphosphate dependent Rac exchange factor 1)
- PRKCI (protein kinase C iota)
- PRPF38B (pre-mRNA processing factor 38B)
- PSEN1 (presenilin 1)
- PSEN2 (presenilin 2)
- PSENEN (presenilin enhancer, gamma-secretase subunit)
- RACK1 (receptor for activated C kinase 1)
- RASGRF2 (Ras protein specific guanine nucleotide releasing factor 2)
- RBCK1 (RANBP2-type and C3HC4-type zinc finger containing 1)
- RELA (RELA proto-oncogene, NF-kB subunit)
- RHOA (ras homolog family member A)
- RIPK1 (receptor interacting serine/threonine kinase 1)
- RIPK2 (receptor interacting serine/threonine kinase 2)
- RNASE1 (ribonuclease A family member 1, pancreatic)
- RNF31 (ring finger protein 31)
- RPS27A (ribosomal protein S27a)
- RTN4 (reticulon 4)
- SHARPIN (SHANK associated RH domain interactor)
- SMPD2 (sphingomyelin phosphodiesterase 2)
- SMPD3 (sphingomyelin phosphodiesterase 3)
- SORCS3 (sortilin related VPS10 domain containing receptor 3)
- SOS1 (SOS Ras/Rac guanine nucleotide exchange factor 1)
- SOS2 (SOS Ras/Rho guanine nucleotide exchange factor 2)
- SPPL2A (signal peptide peptidase like 2A)
- SPPL2B (signal peptide peptidase like 2B)
- SQSTM1 (sequestosome 1)
- TAB1 (TGF-beta activated kinase 1 (MAP3K7) binding protein 1)
- TAB2 (TGF-beta activated kinase 1 (MAP3K7) binding protein 2)
- TAB3 (TGF-beta activated kinase 1 (MAP3K7) binding protein 3)
- TANK (TRAF family member associated NFKB activator)
- TAX1BP1 (Tax1 binding protein 1)
- TIAM1 (TIAM Rac1 associated GEF 1)
- TIAM2 (TIAM Rac1 associated GEF 2)
- TNF (tumor necrosis factor)
- TNFAIP3 (TNF alpha induced protein 3)
- TNFRSF10A (TNF receptor superfamily member 10a)
- TNFRSF10B (TNF receptor superfamily member 10b)
- TNFRSF10D (TNF receptor superfamily member 10d)
- TNFRSF1A (TNF receptor superfamily member 1A)
- TNFSF10 (TNF superfamily member 10)
- TRADD (TNFRSF1A associated via death domain)
- TRAF1 (TNF receptor associated factor 1)
- TRAF6 (TNF receptor associated factor 6)
- TRIO (trio Rho guanine nucleotide exchange factor)
- UBA52 (ubiquitin A-52 residue ribosomal protein fusion product 1)
- UBB (ubiquitin B)
- UBC (ubiquitin C)
- USP2 (ubiquitin specific peptidase 2)
- USP25 (ubiquitin specific peptidase 25)
- USP4 (ubiquitin specific peptidase 4)
- VAV1 (vav guanine nucleotide exchange factor 1)
- VAV2 (vav guanine nucleotide exchange factor 2)
- VAV3 (vav guanine nucleotide exchange factor 3)
- XIAP (X-linked inhibitor of apoptosis)
- YWHAE (tyrosine 3-monooxygenase/tryptophan 5-monooxygenase activation protein epsilon)

Set: Death Receptor Signaling R-HSA-73887
